Organism: Homo sapiens
Source: ChEA3 tissue library, skin
Content: genes co-expressed with the factor in samples of this tissue

Co-expressed genes (300):
FRRS1L RP5-1000K24.2 NPFFR1 TCF23 PTCHD1 KIR3DX1 ZNF382 SAG PPP5D1P BCL2L15 HAMP ACBD7 CA5A ZNF556 RP11-44F14.1 CHST6 C5AR2 FCAR OR51E2 CDC20B RP11-307A17.2 ZBTB8B DGKB CHRNA7 CRX
MOBP AC073065.3 ZNF665 MTFMT FAM221A NLRP12 PDE4C CFAP92 CTRC PSPN SLC28A2 CCDC198 RP11-586D19.1 CTCFL ABHD1 GALR1 KLB PRR19 YWHAQP5 SPIB PDCD6IPP2 ZNF774 CEACAM22P TMEM213 ATP1A4
KIF6 HCAR1 NR5A2 SPATA6L GEMIN6 RIMS2 MORN3 C2orf81 TOGARAM2 EYS MYT1L ZNF169 MCF2L2 ADH4 TMC2 FAM186A LDHAL6CP ZNF793 LINC02898 ZNF829 ZNF713 UNC13C CLNK TERB1 AC110926.4
CYP1A2 MEFV AP006285.1 AP006285.2 FAM227A TSLIG3C RP11-566K19.12 NCMAP PLEKHD1 FAM74A4 SLC52A1 LGSN SCIMP RP11-15G8.1 WDR31 MGAT4C ZNF785 ASB18 LILRA2 A1BG TRIM58 SLC26A8 NPAP1 CFAP97D1 ZNF599
LIX1 TRIM73 RP11-169L17.3 NUGGC TPTE2P2 BEND2 LRRC25 LRRC74B ADGRG2 IYD RP1-274L7.4 DRAXIN MRPS17P1 F2RL3 CDH7 AC156455.2 EFCAB3 HTRA4 PTGES3L CIBAR1P2 RP11-153M7.3 LCLAT1 CD300LG EFCAB6 SCN3B
AC016712.1 KCNA7 ZNF554 ZNF383 ART4 C2orf92 TMEM78 MSANTD1 ZKSCAN3 SSTR2 CATSPERG RP11-809N15.3 EXD1 RPS6P20 SYT5 FAM161A AS3MT POU5F1B IZUMO2 ABCC13 ONECUT3 TFPI GRM6 TLR10 GLIPR1L2
ZNF385C CIMIP5 SLC36A2 FFAR4 SRARP PKD1L2 ACOXL RP11-286N22.8 CTD-2521M24.4 AGXT TECRL KCNV1 USHBP1 PRR27 RP11-208P4.1 SVOP DACT3 CCDC62 SMIM31 LILRA6 ZIM3 KLF2P4 COL28A1 KCNG4 RORB
ZNF620 GPR82 RP11-153I24.5 NIBAN3 CACNG8 RP11-77H9.1 SV2C KBTBD12 CTC-281F24.3 AP4S1 ADGRD2 KCNK3 AC005281.1 HRH4 STMND1 CYP17A1 GOLGA6L22 AGBL4 STRC PCDHGA8 PDE6A PDZD7 ZNF844 LINC03042 LAIR1
OLA1P3 PTGR2 ANKRD62 CYP3A43 RP11-583F2.1 ST18 SEPTIN14 ADAM29 XKR9 PSMG4 CFAP74 RP11-58E21.1 FUT2BP SCN11A ZFP14 POLN CTB-134H23.3 ACSM2B ZBTB8A WBP2NL SPMIP5 LY9 RPS6KA5 RP11-1016B18.1 TMEM266
RGR NDST3 RGSL1 ATCAY NKAP ZNF716 FBXO24 AK9 ZNF674 DFFB KCNE1 AKAP5 WNT9B AP002962.1 SLC60A2 PCDH11Y FAM9C TTC16 RP11-455G16.1 ASB4 PLA2G2C ATP1B4 NEK5 IZUMO1 ZNF738
ZNF835 RP11-402K9.1 TMEM130 C8orf34 STARD8 HSD17B13 NXNL2 MDS2 SLC5A5 SLC14A2 SLC35E3 AARD LRRC57 SULT2A1 SLC11A1 RP1-217P22.2 RP11-749H20.3 HDIP1 RP11-624J6.2 THUMPD1 ST8SIA5 ZNF154 RASGRP3 SLC13A5 LASP1NB
SCN1A ZNF345 ANKLE1 KLHL33 GP2 CCDC27 CCDC144CP ZDHHC15 RP11-804M7.1 PYHIN1 SIGLEC15 ABHD18 SFXN2 ZNF765 OLA1P2 LUZP2 GABRG3 MTCO1P25 SCAI C4orf36 RP11-266L9.1 KCNC2 CTD-2554C21.2 SLFN12L ZNF891

Transcription factor: ZNF660 (zinc finger protein 660)
